Disease: retinitis pigmentosa 26
Species: Homo sapiens
Database: Alliance of Genome Resources disease annotations
Description: A retinitis pigmentosa that has material basis in mutation in the CERKL gene on chromosome 2q31.
Identifier: DOID:0110368
Synonyms: CERKL-RELATED DISORDER; CERKL-RELATED DISORDERS; RETINITIS PIGMENTOSA TYPE 26; RP26
Parent terms: is a autosomal recessive disease; is a retinitis pigmentosa
Evidence codes: IAGP association of genotype and phenotype; IEA electronic annotation

Associated genes (1):
- CERKL (CERK like autophagy regulator): implicated, IAGP | implicated via orthology, IEA based on Cerkl (Mmu)
